Set: regulation of muscle contraction (GO:0006937)
Species: Danio rerio
Database: FishEnrichr library GO Biological Process GeneRIF Predicted zscore
Set type: genes predicted for the term from their co-expression with genes already linked to it

Genes (86):
- actn2b (actinin, alpha 2b)
- ajuba (ajuba LIM protein)
- akt2 (AKT serine/threonine kinase 2)
- amotl2a (angiomotin like 2a)
- apln (apelin)
- atp2a1 (ATPase sarcoplasmic/endoplasmic reticulum Ca2+ transporting 1)
- bmp10 (bone morphogenetic protein 10)
- bmp16 (bone morphogenetic protein 16)
- cav1 (caveolin 1)
- cav3 (caveolin 3)
- cavin1b (caveolae associated protein 1b)
- cdh2 (cadherin 2, type 1, N-cadherin (neuronal))
- cdh5 (cadherin 5)
- cemip2 (cell migration inducing hyaluronidase 2)
- chrnd (cholinergic receptor nicotinic delta subunit)
- col18a1a (collagen type XVIII alpha 1 chain a)
- col2a1b (collagen, type II, alpha 1b)
- col4a5 (collagen type IV alpha 5 chain)
- col4a6 (collagen, type IV, alpha 6)
- creb3l2 (cAMP responsive element binding protein 3 like 2)
- dtnba (dystrobrevin, beta a)
- dusp6 (dual specificity phosphatase 6)
- dysf (dysferlin, limb girdle muscular dystrophy 2B (autosomal recessive))
- fam53b (family with sequence similarity 53 member B)
- fbn3 (fibrillin 3)
- flna (filamin A, alpha (actin binding protein 280))
- foxc1a (forkhead box C1a)
- frem3 (Fras1 related extracellular matrix 3)
- gata4 (GATA binding protein 4)
- gata5 (GATA binding protein 5)
- gfi1b (growth factor independent 1B transcriptional repressor)
- heatr1 (HEAT repeat containing 1)
- heg1 (heart development protein with EGF like domains 1)
- hspb7 (heat shock protein family B (small) member 7)
- inppl1a (inositol polyphosphate phosphatase like 1a)
- itgb1a (integrin subunit beta 1a)
- jam3b (junctional adhesion molecule 3b)
- ldb3a (LIM domain binding 3a)
- lpp (LIM domain containing preferred translocation partner in lipoma)
- lrrc39 (leucine rich repeat containing 39)
- macf1a (microtubule actin crosslinking factor 1a)
- mcamb (melanoma cell adhesion molecule b)
- mcc (MCC regulator of WNT signaling pathway)
- mef2ca (myocyte enhancer factor 2ca)
- meis1b (Meis homeobox 1 b)
- mical2a (microtubule associated monooxygenase, calponin and LIM domain containing 2a)
- mmp15b (matrix metallopeptidase 15b)
- msna (moesin a)
- msrb3 (methionine sulfoxide reductase B3)
- myh10 (myosin, heavy chain 10, non-muscle)
- myh9a (myosin, heavy chain 9a, non-muscle)
- mylpfa (myosin light chain, phosphorylatable, fast skeletal muscle a)
- myo18aa (myosin XVIIIAa)
- myo18ab (myosin XVIIIA b)
- myo1cb (myosin Ic, paralog b)
- naca (nascent polypeptide associated complex subunit alpha)
- net1 (neuroepithelial cell transforming 1)
- nme2b.2 (NME/NM23 nucleoside diphosphate kinase 2b, tandem duplicate 2)
- notch1b (notch receptor 1b)
- nppa (natriuretic peptide A)
- pak2a (p21 protein (Cdc42/Rac)-activated kinase 2a)
- pdlim7 (PDZ and LIM domain 7)
- plod1a (procollagen-lysine, 2-oxoglutarate 5-dioxygenase 1a)
- ppp2r3a (protein phosphatase 2, regulatory subunit B'', alpha)
- rab11a (RAB11a, member RAS oncogene family)
- rapsn (receptor-associated protein of the synapse, 43kD)
- rock2a (rho-associated, coiled-coil containing protein kinase 2a)
- smad1 (SMAD family member 1)
- smyd1b (SET and MYND domain containing 1b)
- smyhc1 (slow myosin heavy chain 1)
- stac3 (SH3 and cysteine rich domain 3)
- tgfb3 (transforming growth factor, beta 3)
- tie1 (tyrosine kinase with immunoglobulin-like and EGF-like domains 1)
- tmod4 (tropomodulin 4 (muscle))
- tnnt3a (troponin T type 3a (skeletal, fast))
- tp53bp2a (tumor protein p53 binding protein, 2a)
- tpm3 (tropomyosin 3)
- tpm4a (tropomyosin 4a)
- trim63a (tripartite motif containing 63a)
- unc45b (unc-45 myosin chaperone B)
- vclb (vinculin b)
- vdac2 (voltage-dependent anion channel 2)
- vegfc (vascular endothelial growth factor c)
- yap1 (Yes1 associated transcriptional regulator)
- ybx1 (Y box binding protein 1)
- zeb1b (zinc finger E-box binding homeobox 1b)
